Set3 complex
Candida albicans SC5314, Gene Ontology annotations

A histone deacetylase complex that is involved in transcriptional regulation. In S. cerevisiae, this complex consists of Set3p, Snt1p, Hos4p, Sif2p, Cpr1p, Hos2p, and Hst1p.

Identifier: GO:0034967
Synonyms: HDAC3 complex; SET3C
Parent terms: is a histone deacetylase complex; part of nuclear chromosome; part of chromatin
Aspect: cellular component
Evidence codes: IBA biological aspect of ancestor

Genes annotated directly (3):
- CAALFM_C601220CA (uncharacterized protein): part of, IBA
- CAALFM_C502620CA (uncharacterized protein): part of, IBA
- SET3 (histone-binding protein): part of, IBA
